Organism: Homo sapiens
Source: Harmonizome dataset GO Biological Process Annotations 2025
Set type: biological process
Association: gene-biological process associations from curated gene annotations
Measurement: association by literature curation

Genes (64):
ADCY10, CABYR, CAMSAP3, CCDC39, CCDC40, CCDC63, CFAP100, CFAP206, CFAP251, CFAP53, CFAP54, CFAP61, CFAP70, CFAP73, CFAP91, CLXN, CYB5D1, DNAAF1, DNAAF11, DNAAF19, DNAAF2, DNAAF4, DNAAF5, DNAAF6, DNAH10,
DNAH11, DNAH14, DNAH17, DNAH2, DNAH3, DNAH5, DNAH6, DNAH7, DNAH8, DNAH9, DNAI1, DNAI2, DNAI3, DNAI4, DRC4, DYNC2H1, HYDIN, NME5, ODAD1, ODAD2, ODAD3, ODAD4, PIERCE1, PIERCE2, ROPN1L,
RSPH4A, RSPH6A, RSPH9, SPA17, SPAG17, SPAG6, SPEF1, SPEF2, TEKT1, TEKT2, TEKT3, TEKT4, TEKT5, TTC29

Gene set: cilium movement
The directed, self-propelled movement of a cilium. (Gene Ontology, GO_0003341)
Link: http://amigo.geneontology.org/amigo/term/GO:0003341
